Organism: Drosophila melanogaster
Source: Alliance of Genome Resources disease annotations
Evidence codes: IEA electronic annotation

Associated genes (5):
- Arpc1 (Actin-related protein 2/3 complex, subunit 1): implicated via orthology, IEA based on ARPC1B (Hsa)
- cact (cactus): implicated via orthology, IEA based on Nfkbia (Rno)
- CG3556 (uncharacterized protein): implicated via orthology, IEA based on Cblif (Rno)
- TrpA1 (Transient receptor potential cation channel A1): marker via orthology, IEA based on Trpa1 (Rno)
- nan (nanchung): marker via orthology, IEA based on Trpv1 (Rno)

Further genes annotated to more specific terms (6):
- csw (corkscrew)
- hop (hopscotch)
- Nos (Nitric oxide synthase)
- nrv1 (nervana 1)
- nrv2 (nervana 2)
- nrv3 (nervana 3)

Disease: gastritis
A stomach disease that is an inflammation of the lining of the stomach.
Identifier: DOID:4029
Synonyms: Gastritides
Parent terms: is a gastroenteritis; is a stomach disease
Child terms with annotated genes: bacterial gastritis (1); alcoholic gastritis (1); atrophic gastritis (4)
